Ovarian thecoma
Homo sapiens, Human Phenotype Ontology gene annotations

A sex cord-stromal tumor of the ovary. Thecomas range from small tumors to large solid or solid-cystic masses of up to 15 cm. They are unilateral in over 90 percent of cases and are rarely malignant. Thecomas are stromal tumors made up of cells that resemble theca cells, lutein cells and fibroblasts. They are traditionally classified within the sex cord-stromal tumor category of ovarian tumor types.

Identifier: HP:0030983
Parent terms: is a Ovarian sex cord-stromal tumor

Genes with this phenotype in their diseases (1):
- DICER1 (dicer 1, ribonuclease III): Embryonal Rhabdomyosarcoma 2 (OMIM:180295)
